Kinase: IKKE/Ikbke
Species: Mus musculus
Database: PTMsigDB
Category: kinase substrate sites curated by PhosphoSitePlus

Substrates and sites (4):
- Traf3ip2 (TRAF3 interacting protein 2): S311
- Ikbke (inhibitor of kappaB kinase epsilon): S172
- Snai1 (snail family zinc finger 1): S165
- Nfkbia (nuclear factor of kappa light polypeptide gene enhancer in B cells inhibitor, alpha): S32; S36
